Organism: Bos taurus
Source: Gene Ontology annotations
Aspect: biological process
Evidence codes: IEA electronic annotation

Genes annotated directly (2):
- GPR15LG (G protein-coupled receptor 15 ligand): involved in, IEA
- SPN (sialophorin): involved in, IEA

Further genes annotated to more specific terms (23):
A0AAA9TJD5 ABL1 ADAM10 ADAM17 AIF1 AIRE APOD ASCL2 CCL5 CD69 CXCL10 DOCK8 FADD IL27RA LRCH1 OXSR1 P4HB PYCARD RHOA RIPK3 RIPOR2 WNK1 WNT5A

GO term: regulation of T cell migration
Any process that modulates the frequency, rate or extent of T cell migration.
Identifier: GO:2000404
Synonyms: regulation of T lymphocyte migration; regulation of T-cell migration; regulation of T-lymphocyte migration
Parent terms: is a regulation of lymphocyte migration
Regulates: regulates T cell migration
Child terms with annotated genes: regulation of T cell chemotaxis (8); negative regulation of T cell migration (5); positive regulation of T cell migration (15); regulation of T cell extravasation (3); regulation of thymocyte migration (1)
